TCF3 (transcription factor 3)
Homo sapiens, ChEA3, ARCHS4 co-expression library

Content: the 300 genes whose expression follows the factor's most closely across public RNA-seq samples

Co-expressed genes (300):
TRIM28, U2AF2, LMNB2, ILF3, PRRC2A, CARM1, HNRNPL, RCC2, HNRNPUL1, EEF2, MTA1, MAZ, LMNB1, NACC1, INCENP, DAZAP1, HCFC1, KIFC1, SSRP1, SREBF2, TRAF7, UBTF, VARS1, FBXL19, RAVER1,
CAD, HDGF, FUS, SCRIB, MYBL2, PRPF19, ZNF598, HNRNPAB, BAG6, NCAPD2, POLD1, REPIN1, GATAD2A, HIRA, SF3A2, GCN1, INTS1, NSD2, CPSF1, MTA2, CHERP, SMARCA4, YBX1, ATXN2L, PPP6R1,
E2F1, NELFB, SF1, PRR12, PRKCSH, NUP210, PBX2, H2AX, CHD4, EIF4G1, UPF1, DCAF15, STRN4, LARP1, ATAD3A, KDM5C, HMGA1, SF3A1, GANAB, NT5DC2, ACIN1, ERF, SRRT, POM121, MCM5,
CSNK1G2, RECQL4, CHAF1A, SEPTIN9, ANP32A, CBX2, KPNB1, TTLL12, FBRSL1, ABL1, PLCG1, CCAR2, FSCN1, SCAF1, PRMT1, SYMPK, CLUH, DDX54, SMG5, ZC3H7B, PKN1, SMARCD1, RCOR2, INPPL1, TAF15,
PCNX3, KHSRP, SNRNP70, MEF2B, FOXM1, LONP1, TRRAP, HNRNPA3, TFDP1, PRPF8, SNRNP200, RPL7A, PARP1, QSOX2, CIC, BTBD2, KHDRBS1, CPSF7, TMEM259, HNRNPD, ATXN7L3, PSMD3, HNRNPA0, THOP1, SRRM2,
PES1, EIF3B, UBA1, MYBBP1A, PRRC2B, SNRPA, SMARCC1, LSM14B, TACC3, REXO1, SAMD1, CDCA5, SETD1A, TUBB, DHX37, TEAD2, POLRMT, KMT2B, ALYREF, CAPN15, SART1, MOGS, TRAF4, USP5, LLGL1,
SERBP1, RBM15B, SND1, POLE, MEN1, CIZ1, SMARCB1, ZNF512B, MDC1, LIG1, CNOT3, WIZ, AP3D1, XAB2, SZRD1, SENP3, PKMYT1, IRAK1, RAD23B, CHTF18, DDX11, ANAPC2, NOP9, SFPQ, STK11,
GIGYF1, EEF1A1, WDR5, SF3B2, BOP1, HNRNPUL2-BSCL2, MLLT1, SBF1, GNB1, SRSF1, ARHGDIA, UBE2S, KLF16, HNRNPU, GTF3C1, NONO, HNRNPA1, MAP2K2, KDM1A, RPL8, PABPN1, GLYR1, TSSK5P, SLC7A1, HNRNPM,
RPL4, NEURL4, HNRNPUL2, ZNF865, EIF3C, UBQLN4, NCOR2, PKN3, DUS1L, PHRF1, HNRNPK, SAFB, TKT, ZNF787, PLCB3, AKT1, CDC25A, ZDHHC8, PELP1, TAOK2, EEF1G, TELO2, EPHB4, SLC1A5, NCLN,
SLC4A2, CARMIL2, LDB1, ANKRD52, ZMIZ2, RNF44, PYCR1, H1-10, NDOR1, LRRC59, EIF4H, IPO5, PABPC4, SAPCD2, RCC1, NCAPG2, AHCY, EIF5A, CDT1, HASPIN, TMPO, TIMELESS, NUP205, RNF40, HDAC7,
TNPO2, MCM4, APH1A, RPS17, RAB35, IGF2BP1, JPT2, NOC2L, BLTP2, FAM168B, RPL12, DHFR, ENTR1, ZNF768, DOT1L, DDB1, HYOU1, SRF, RANGAP1, CD79A, DVL3, RPS2, MCM3, ZNF777, PTPN23,
PDAP1, GTF2I, PABPC1, RPSA, PIK3R2, YKT6, PCBP2, DBN1, PIEZO1, GOLGA2P7, PTMS, PFAS, SUPT6H, EHMT2, PAICS, RPL29, PTPA, SMO, DTX1, ARFGAP1, TPX2, SMPD4, KIF26A, PPP1R14B, BAX
